Organism: Homo sapiens
Source: Harmonizome dataset Pathway Commons Protein-Protein Interactions
Set type: interacting protein
Association: protein-protein associations from low-throughput or high-throughput protein-protein interaction data
Measurement: association by data aggregation

Genes (269):
AARS2, AASS, ABCB7, ACAD9, ACADVL, ACOT9, AFG3L2, AGK, AIFM1, ALDH18A1, ALDH1B1, ALDH1L2, ALDH2, ALDH6A1, AP2M1, ASB1, ATAD3A, ATAD3B, ATP5F1A, ATP5F1B, ATP5F1C, ATP5MG, ATP5PB, ATP5PD, C1QBP,
CAND1, CARS2, CD2BP2, CEP57, CEP76, CHCHD1, CLPB, CLPX, COPRS, COQ8A, COX4I1, CPT2, CUL3, DAP3, DBT, DDX23, DDX24, DDX28, DDX5, DHX30, DHX38, DLD, DNAJA3, ECH1, ECI1,
EEF1A1, EFTUD2, ERAL1, ERLIN2, ETF1, ETFA, FARS2, FASTKD1, FASTKD2, FLAD1, GADD45GIP1, GAR1, GLDC, GLUD1, GLUD2, GRPEL1, GRSF1, GTPBP10, HADHA, HARS2, HDGF, HDHD5, HK1, HNRNPDL, HSD17B10,
HSPA1B, HSPA9, HSPD1, IGF2BP2, IMMT, ISCA1, KARS1, KIFC1, LETM1, LONP1, LRPPRC, MALSU1, MCAT, MCCC2, MCU, ME2, METTL17, MMAB, MMUT, MOV10, MRM1, MRM3, MRPL1, MRPL10, MRPL11,
MRPL12, MRPL13, MRPL14, MRPL15, MRPL16, MRPL17, MRPL18, MRPL19, MRPL2, MRPL20, MRPL21, MRPL22, MRPL24, MRPL27, MRPL28, MRPL3, MRPL32, MRPL37, MRPL39, MRPL4, MRPL40, MRPL41, MRPL43, MRPL44, MRPL46,
MRPL47, MRPL48, MRPL49, MRPL50, MRPL51, MRPL54, MRPL55, MRPL58, MRPL9, MRPS10, MRPS11, MRPS14, MRPS15, MRPS16, MRPS17, MRPS18A, MRPS18B, MRPS2, MRPS21, MRPS22, MRPS23, MRPS24, MRPS25, MRPS26, MRPS27,
MRPS28, MRPS30, MRPS31, MRPS34, MRPS35, MRPS5, MRPS6, MRPS7, MRPS9, MRRF, MTG1, MTIF2, MTPAP, MTRES1, NAA38, NDUFA13, NDUFA9, NDUFAF3, NDUFS1, NDUFS2, NDUFS3, NDUFS8, NDUFV1, NGRN, NIPSNAP1,
NME4, NOA1, NOC3L, NSUN4, NT5DC2, OAT, OXA1L, PA2G4, PARS2, PCCB, PDIA5, PDK3, PGAM5, PHB1, PHB2, PKP2, PMPCA, PMPCB, PNPT1, POLDIP2, POLRMT, PRDX4, PRDX5, PRORP, PRP4K,
PRPF3, PRPF31, PRPF4, PRPF6, PRPF8, PTCD1, PTCD3, PUS1, PUSL1, PYCR2, RARS2, RBFA, RCC1L, RPL22L1, RPUSD3, RPUSD4, RRP8, RTCB, SARS2, SART1, SDHA, SFXN1, SHMT2, SLC25A1, SLC25A10,
SLC25A11, SLC25A12, SLC25A13, SLC25A18, SLC25A3, SLC25A4, SLC25A5, SLC25A6, SLIRP, SNRNP200, SNRNP27, SNRNP40, SSBP1, STOML2, SUCLA2, SUMO2, SUMO3, SUPV3L1, TARS2, TEFM, TFAM, TFB1M, THNSL1, TIMM21, TMLHE,
TOP1, TP53, TRUB2, TSR2, TUFM, TWNK, TXNL4A, UBC, UBD, UQCRC1, UQCRC2, UQCRFS1, USP39, VARS2, VDAC1, VDAC3, YARS2, YME1L1, ZRANB2

Set: TRMT10C
tRNA methyltransferase 10 homolog C (S. cerevisiae). This gene encodes the precursor of a subunit of the mitochondrial ribonuclease P, which is involved in 5' processing of mitochondrial tRNAs. The encoded protein may confer RNA-binding capacity to mitochondrial ribonuclease P and may be essential for transcript processing, RNA modification, translation and mitochondrial respiration. [provided by RefSeq, Nov 2012] (NCBI Entrez Gene Database, 54931)
Link: http://www.ncbi.nlm.nih.gov/gene/54931
